Organism: Homo sapiens
Source: Enrichr library DepMap CRISPR GeneDependency CellLines 2023
Set type: genes whose CRISPR knockout reduces the fitness of a cancer cell line
Resource: https://depmap.org/

Genes (314):
AAMDC, ABHD17A, ACACA, ACD, AHCYL1, ALG6, ALG8, AMY2A, ANKRD11, ANKRD49, APC, APPBP2, AQP7, ARF1, ARHGAP11A, ARMC5, ASCC3, ASH2L, ATP23, ATP5ME, ATP5MG, ATP5PF, ATXN10, AURKAIP1, B3GNT6,
BAP1, BARD1, BCAS3, BET1, BIRC2, BRAP, BRAT1, BRCA2, C19orf25, C1D, C1orf122, C1QBP, C3orf38, CACYBP, CAD, CAMLG, CCDC12, CCDC137, CCS, CD2BP2, CDC50A, CDH2, CDS2, CEP131, CFAP300,
CHTF8, CIP2A, CIRSR, CNN2, CNOT11, CNOT2, CNTN5, COG2, COG4, COIL, CREB3, CRIPT, CRK, CSDE1, CTAGE9, CTC1, CTDNEP1, CTTN, CUL2, CWC25, CYB561D1, CYFIP1, DCAF10, DCP2, DCUN1D5,
DIDO1, DIS3L2, DNAJA1, DOLPP1, DPM1, DPM2, DPM3, E2F3, EAF1, ELMO2, ERAL1, FADD, FAM25A, FAM50A, FANCM, FERMT2, FGF19, FOSL1, GAB2, GADD45GIP1, GATAD2A, GBA2, GET1, GGNBP2, GOLGA8M,
GOLGA8R, GOLT1B, GPAT2, GPATCH1, H2AC7, HAPLN2, HAPSTR1, HBS1L, HINT2, HMGN1, HNRNPA1L2, HNRNPA2B1, HSF1, HUS1, ICE2, IER3IP1, IGHMBP2, ILK, IMMT, INHBE, INPP5A, INTS13, INTS14, INTS15, IPO5,
ITGAV, ITGB5, KDM8, KIF18B, KMT2D, KRT31, LAGE3, LENG8, LLPH, LMNA, LRRC37B, LSM14A, MAEA, MAPRE1, MARCHF9, MCPH1, MDM2, MDM4, MEAF6, MED7, METTL15, MIX23, MLX, MPHOSPH8, MPO,
MRPL19, MRPL24, MRPL28, MRPL40, MRPL50, MRPL58, MRPL9, MRPS15, MRPS18C, MRPS25, MRPS26, MRPS27, MRPS35, MRPS9, MSI2, MSL1, MT2A, MTA2, MTRF1L, NASP, NCKAP1, NCOA4, NCOR1, NDE1, NDUFA13,
NDUFB6, NFYA, NKAPD1, NME2, NPR2, NR2C2AP, NRDC, NSRP1, NSUN4, OMP, OR13J1, OR1E2, OR2S2, OR4C46, OR4D1, OR4D2, OST4, PARS2, PCNX3, PDCD5, PDCL, PDCL3, PFDN4, PGM3, PI4KB,
PIK3R4, PKN2, PNISR, PNKP, POLE3, POLR1G, POLR3D, POM121, PPM1D, PPP2R2A, PRCC, PRDM10, PRDX2, PRORP, PRUNE1, PSME1, PSTK, PTK2, PTTG1, PXN, QRICH1, RANBP1, RANBP3, RELA, REV3L,
RGP1, RHOA, RIGI, RIPK3, RMND5A, RNF38, RPL41, RPP25L, RPRD1B, RTRAF, SCG5, SCNM1, SCYL1, SELENOH, SEPHS2, SEPSECS, SETD5, SETDB1, SHB, SIGLEC11, SLC25A28, SLC25A38, SLC25A41, SLC30A7, SLC31A1,
SLC39A10, SLX4, SMG8, SMS, SNAP29, SNRNP48, SNRPA, SPAG8, SPTSSA, SRD5A3, SRRM2, SSBP3, STARD7, TAF1D, TBC1D10C, TDP2, TECR, TENM4, TESK1, THRSP, TIMM8A, TLCD1, TM9SF3, TMEM167A, TMSB10,
TOMM5, TOX4, TPM2, TPRKB, TRAPPC13, TRMT10C, TSKU, TUFM, UBA5, UBE2H, UBE2V1, UBIAD1, UFL1, UFM1, UNC50, USP1, UTP14A, VCL, VCPIP1, VEZF1, VEZT, VTI1B, WARS2, WASF2, WBP4,
WDR26, WDR73, YAP1, YIPF5, YPEL1, ZC3H13, ZC3H3, ZFP36L1, ZFR, ZNF273, ZNF468, ZNHIT1, ZW10, ZZZ3

Gene list: YUHOIN 06-50
